Selenocysteine synthesis
Rattus norvegicus, Reactome, Enrichment Map gene sets

Identifier: R-RNO-2408557.1
Note: members projected from human orthologs

Genes (1):
Sephs2
